Phenotype: increased gallbladder volume
Species: Mus musculus
Database: Mouse Genome Informatics, Mammalian Phenotype annotations of single-gene genotypes
Description: greater than average amount of space occupied by gallbladder in the body
Identifier: MP:0020132
Parent terms: is a enlarged gallbladder; is a abnormal gallbladder volume

Genes whose perturbation gives this phenotype (1):
- Cckar (cholecystokinin A receptor): Cckar<tm1Kpn>/Cckar<tm1Kpn> PMID:15314689
